Organism: Mus musculus
Source: CellMarker 2.0
Tissue: Dermal microvasculature
Condition: Lewis Lung Carcinoma

Marker genes (1):
- Vcan (versican): reported as NG2; experiment (PMID 30401632)

Cell type: Pericyte, Dermal microvasculature, Lewis Lung Carcinoma
Cell Ontology: CL:0000669
Papers: Mechanosensitive TRPV4 channels stabilize VE-cadherin junctions to regulate tumor vascular integrity and metastasis. Cancer letters 2019 (PMID 30401632)
